GO term: regulation of polarized epithelial cell differentiation
Species: Macaca mulatta
Database: Gene Ontology annotations
Description: Any process that modulates the frequency, rate or extent of polarized epithelial cell differentiation.
Identifier: GO:0030860
Parent terms: is a regulation of epithelial cell differentiation; is a regulation of animal organ morphogenesis
Regulates: regulates polarized epithelial cell differentiation
Aspect: biological process
Evidence codes: IEA electronic annotation

Genes annotated directly (1):
- AJAP1 (adherens junctions associated protein 1): involved in, IEA
